Organism: Homo sapiens
Source: Harmonizome dataset COSMIC Cell Line Gene CNV Profiles
Set type: cell line
Association: gene-cell line associations by copy number variation of gene across cell lines
Measurement: copy number variation by microarray

High copy number (114):
- BCAP31 (B cell receptor associated protein 31)
- GPR50 (G protein-coupled receptor 50)
- EOLA1 (endothelium and lymphocyte associated ASCH domain 1)
- MAGEA11 (MAGE family member A11)
- BGN (biglycan)
- VMA21 (vacuolar ATPase assembly factor VMA21)
- PDZD4 (PDZ domain containing 4)
- GABRA3 (gamma-aminobutyric acid type A receptor subunit alpha3)
- MIR767 (microRNA 767)
- SLC6A8 (solute carrier family 6 member 8)
- EOLA1-DT (EOLA1 divergent transcript)
- MAGEA3 (MAGE family member A3)
- ABCD1 (ATP binding cassette subfamily D member 1)
- MAGEA9B (MAGE family member A9B)
- MIR105-1 (microRNA 105-1)
- MIR105-2 (microRNA 105-2)
- MAGEA2 (MAGE family member A2)
- PASD1 (PAS domain containing repressor 1)
- MIR4330 (microRNA 4330)
- PLXNB3 (plexin B3)
- L1CAM (L1 cell adhesion molecule)
- CSAG3 (CSAG family member 3)
- CSAG2 (CSAG family member 2)
- IDH3G (isocitrate dehydrogenase (NAD(+)) 3 non-catalytic subunit gamma)
- SRPK3 (SRSF protein kinase 3)
- TMEM185A (transmembrane protein 185A)
- HMGB3 (high mobility group box 3)
- TREX2 (three prime repair exonuclease 2)
- DUSP9 (dual specificity phosphatase 9)
- HSFX2 (heat shock transcription factor family, X-linked 2)
- ZFP92 (ZFP92 zinc finger protein)
- CD99L2 (CD99 molecule like 2)
- AVPR2 (arginine vasopressin receptor 2)
- HAUS7 (HAUS augmin like complex subunit 7)
- PNCK (pregnancy up-regulated nonubiquitous CaM kinase)
- SSR4 (signal sequence receptor subunit 4)
- ATP2B3 (ATPase plasma membrane Ca2+ transporting 3)
- IDS (iduronate 2-sulfatase)
- CCNQ (cyclin Q)
- TAFAZZIN (tafazzin, phospholipid-lysophospholipid transacylase)
- ZNF185 (zinc finger protein 185 with LIM domain)
- IRAK1 (interleukin 1 receptor associated kinase 1)
- PNMA3 (PNMA family member 3)
- PNMA5 (PNMA family member 5)
- PNMA6B (PNMA family member 6B (pseudogene))
- SNORA56 (small nucleolar RNA, H/ACA box 56)
- MECP2 (methyl-CpG binding protein 2)
- FAM223B (family with sequence similarity 223 member B)
- RPL10 (ribosomal protein L10)
- ARHGAP4 (Rho GTPase activating protein 4)
- NSDHL (NAD(P) dependent 3-beta-hydroxysteroid dehydrogenase NSDHL)
- ATP6AP1 (ATPase H+ transporting accessory protein 1)
- CETN2 (centrin 2)
- RENBP (renin binding protein)
- VBP1 (VHL binding protein 1)
- MAGEA1 (MAGE family member A1)
- HCFC1 (host cell factor C1)
- NAA10 (N-alpha-acetyltransferase 10, NatA catalytic subunit)
- TEX28 (testis expressed 28)
- MIR3202-1 (microRNA 3202-1)
- CTAG1B (cancer/testis antigen 1B)
- MIR718 (microRNA 718)
- RAB39B (RAB39B, member RAS oncogene family)
- TMEM187 (transmembrane protein 187)
- LAGE3 (L antigen family member 3)
- UBL4A (ubiquitin like 4A)
- ZNF275 (zinc finger protein 275)
- IKBKG (inhibitor of nuclear factor kappa B kinase regulatory subunit gamma)
- DNASE1L1 (deoxyribonuclease 1 like 1)
- FAM50A (family with sequence similarity 50 member A)
- DKC1 (dyskerin pseudouridine synthase 1)
- MIR3202-2 (microRNA 3202-2)
- GDI1 (GDP dissociation inhibitor 1)
- MPP1 (MAGUK p55 scaffold protein 1)
- PLXNA3 (plexin A3)
- GAB3 (GRB2 associated binding protein 3)
- OPN1MW (opsin 1, medium wave sensitive)
- SLC10A3 (solute carrier family 10 member 3)
- CTAG2 (cancer/testis antigen 2)
- SNORA36A (small nucleolar RNA, H/ACA box 36A)
- SMIM9 (small integral membrane protein 9)
- PNMA6A (PNMA family member 6A)
- OPN1LW (opsin 1, long wave sensitive)
- SNORA70 (small nucleolar RNA, H/ACA box 70)
- LOC100533997 (MAGEA10-MAGEA5 readthrough)
- MAGEA5P (MAGE family member A5, pseudogene)
- GABRQ (gamma-aminobutyric acid type A receptor subunit theta)
- FATE1 (fetal and adult testis expressed 1)
- CSAG4 (CSAG family member 4 (pseudogene))
- CNGA2 (cyclic nucleotide gated channel subunit alpha 2)
- MAGEA12 (MAGE family member A12)
- CSAG1 (chondrosarcoma associated gene 1)
- PRRG3 (proline rich and Gla domain 3)
- MIR452 (microRNA 452)
- MAGEA10 (MAGE family member A10)
- GABRE (gamma-aminobutyric acid type A receptor subunit epsilon)
- MAGEA6 (MAGE family member A6)
- MAGEA4 (MAGE family member A4)
- H2AB3 (H2A.B variant histone 3)
- EMD (emerin)
- MIR1184-3 (microRNA 1184-3)
- FLNA (filamin A)
- F8A1 (coagulation factor VIII associated 1)
- TKTL1 (transketolase like 1)
- TMLHE-AS1 (TMLHE antisense RNA 1)
- TMLHE (trimethyllysine hydroxylase, epsilon)
- G6PD (glucose-6-phosphate dehydrogenase)
- FAM3A (FAM3 metabolism regulating signaling molecule A)
- CMC4 (C-X9-C motif containing 4)
- FUNDC2 (FUN14 domain containing 2)
- MTCP1 (mature T cell proliferation 1)
- BRCC3 (BRCA1/BRCA2-containing complex subunit 3)
- CLIC2 (CLIC family member 2)
- F8 (coagulation factor VIII)

Low copy number (20):
BET1L, CIMAP1A, RIC8A, SIRT3, ACTRT1, SPANXA2-OT1, PTPRG-AS1, SLFN12, SPRY3, VAMP7, SLFN11, PTPRG, LRRN3, OR52N5, CCSER1, MACROD2, MACROD2-AS1, STS, OR52N1, ALG1L2

Set: SW837
